Transcription factor: EBF1 (EBF transcription factor 1)
Species: Homo sapiens
Database: TransmiR v3, ChIP-seq

Level 1: binding at a predicted promoter (595):
hsa-let-7a-1, hsa-let-7a-3, hsa-let-7b, hsa-let-7c, hsa-let-7d, hsa-let-7e, hsa-let-7f-1, hsa-mir-1-1, hsa-mir-101-1, hsa-mir-10392, hsa-mir-10394, hsa-mir-10395, hsa-mir-10396a, hsa-mir-10396b, hsa-mir-10398, hsa-mir-103b-2, hsa-mir-10400, hsa-mir-10522, hsa-mir-10523, hsa-mir-106b, hsa-mir-107, hsa-mir-11399, hsa-mir-11401, hsa-mir-1183, hsa-mir-1184-1,
hsa-mir-1205, hsa-mir-1206, hsa-mir-1207, hsa-mir-1208, hsa-mir-12115, hsa-mir-12119, hsa-mir-12122, hsa-mir-12124, hsa-mir-12127, hsa-mir-12128, hsa-mir-12132, hsa-mir-12135, hsa-mir-12136, hsa-mir-1225, hsa-mir-1227, hsa-mir-1228, hsa-mir-1229, hsa-mir-1233-2, hsa-mir-1234, hsa-mir-1243, hsa-mir-1244-1, hsa-mir-1249, hsa-mir-1255a, hsa-mir-1255b-1, hsa-mir-125a,
hsa-mir-125b-2, hsa-mir-126, hsa-mir-1260b, hsa-mir-1271, hsa-mir-1276, hsa-mir-128-1, hsa-mir-128-2, hsa-mir-1284, hsa-mir-1286, hsa-mir-129-1, hsa-mir-129-2, hsa-mir-1290, hsa-mir-1293, hsa-mir-1296, hsa-mir-1302-10, hsa-mir-1302-2, hsa-mir-1302-3, hsa-mir-1302-5, hsa-mir-1302-7, hsa-mir-1302-8, hsa-mir-1304, hsa-mir-1306, hsa-mir-130b, hsa-mir-132, hsa-mir-1321,
hsa-mir-133a-2, hsa-mir-137, hsa-mir-138-1, hsa-mir-139, hsa-mir-140, hsa-mir-143, hsa-mir-145, hsa-mir-1469, hsa-mir-146b, hsa-mir-1470, hsa-mir-150, hsa-mir-151b, hsa-mir-152, hsa-mir-1537, hsa-mir-1538, hsa-mir-181c, hsa-mir-181d, hsa-mir-1827, hsa-mir-1843, hsa-mir-1913, hsa-mir-1914, hsa-mir-1915, hsa-mir-192, hsa-mir-193b, hsa-mir-194-2,
hsa-mir-195, hsa-mir-197, hsa-mir-1972-1, hsa-mir-199b, hsa-mir-203b, hsa-mir-21, hsa-mir-2114, hsa-mir-212, hsa-mir-219a-1, hsa-mir-22, hsa-mir-223, hsa-mir-2355, hsa-mir-23a, hsa-mir-23b, hsa-mir-24-1, hsa-mir-24-2, hsa-mir-25, hsa-mir-2682, hsa-mir-26a-1, hsa-mir-26b, hsa-mir-27a, hsa-mir-27b, hsa-mir-2861, hsa-mir-29a, hsa-mir-29b-1,
hsa-mir-301b, hsa-mir-3064, hsa-mir-3074, hsa-mir-30a, hsa-mir-30c-1, hsa-mir-30c-2, hsa-mir-30e, hsa-mir-3119-2, hsa-mir-3124, hsa-mir-3125, hsa-mir-3130-1, hsa-mir-3133, hsa-mir-3134, hsa-mir-3138, hsa-mir-3145, hsa-mir-3147, hsa-mir-3151, hsa-mir-3154, hsa-mir-3159, hsa-mir-3160-1, hsa-mir-3161, hsa-mir-3164, hsa-mir-3166, hsa-mir-3174, hsa-mir-3180-1,
hsa-mir-3180-2, hsa-mir-3180-3, hsa-mir-3180-4, hsa-mir-3180-5, hsa-mir-3183, hsa-mir-3186, hsa-mir-3187, hsa-mir-3188, hsa-mir-3190, hsa-mir-3191, hsa-mir-3193, hsa-mir-3194, hsa-mir-3196, hsa-mir-3197, hsa-mir-3198-1, hsa-mir-3199-1, hsa-mir-3200, hsa-mir-3202-2, hsa-mir-320b-1, hsa-mir-320e, hsa-mir-326, hsa-mir-330, hsa-mir-33b, hsa-mir-3529, hsa-mir-3605,
hsa-mir-3615, hsa-mir-3618, hsa-mir-3619, hsa-mir-3621, hsa-mir-3622b, hsa-mir-3648-2, hsa-mir-3649, hsa-mir-3652, hsa-mir-3655, hsa-mir-3658, hsa-mir-365a, hsa-mir-3661, hsa-mir-3664, hsa-mir-3665, hsa-mir-3670-1, hsa-mir-3670-2, hsa-mir-3670-3, hsa-mir-3670-4, hsa-mir-3671, hsa-mir-3675, hsa-mir-3678, hsa-mir-3680-2, hsa-mir-3681, hsa-mir-3686, hsa-mir-3688-1,
hsa-mir-3689a, hsa-mir-3689b, hsa-mir-3689c, hsa-mir-3689d-1, hsa-mir-3689d-2, hsa-mir-3689e, hsa-mir-3689f, hsa-mir-3692, hsa-mir-3714, hsa-mir-378a, hsa-mir-378d-2, hsa-mir-378i, hsa-mir-3907, hsa-mir-3908, hsa-mir-3913-1, hsa-mir-3918, hsa-mir-3919, hsa-mir-3920, hsa-mir-3925, hsa-mir-3926-1, hsa-mir-3927, hsa-mir-3934, hsa-mir-3940, hsa-mir-3942, hsa-mir-3943,
hsa-mir-3945, hsa-mir-3960, hsa-mir-3972, hsa-mir-3975, hsa-mir-3976, hsa-mir-3977, hsa-mir-423, hsa-mir-4256, hsa-mir-4257, hsa-mir-4260, hsa-mir-4261, hsa-mir-4263, hsa-mir-4265, hsa-mir-4269, hsa-mir-4283-1, hsa-mir-4284, hsa-mir-4289, hsa-mir-4292, hsa-mir-4293, hsa-mir-4295, hsa-mir-4298, hsa-mir-4299, hsa-mir-4304, hsa-mir-4309, hsa-mir-4310,
hsa-mir-4311, hsa-mir-4312, hsa-mir-4316, hsa-mir-4318, hsa-mir-4322, hsa-mir-4324, hsa-mir-4418, hsa-mir-4420, hsa-mir-4425, hsa-mir-4429, hsa-mir-4430, hsa-mir-4433a, hsa-mir-4435-2, hsa-mir-4437, hsa-mir-4439, hsa-mir-4442, hsa-mir-4443, hsa-mir-4451, hsa-mir-4455, hsa-mir-4462, hsa-mir-4466, hsa-mir-4471, hsa-mir-4472-2, hsa-mir-4473, hsa-mir-4474,
hsa-mir-4476, hsa-mir-4477b, hsa-mir-4479, hsa-mir-4486, hsa-mir-4487, hsa-mir-4488, hsa-mir-4489, hsa-mir-4492, hsa-mir-4493, hsa-mir-4496, hsa-mir-4499, hsa-mir-4505, hsa-mir-4507, hsa-mir-450a-1, hsa-mir-450a-2, hsa-mir-450b, hsa-mir-4511, hsa-mir-4512, hsa-mir-4513, hsa-mir-4514, hsa-mir-4516, hsa-mir-4520-1, hsa-mir-4521, hsa-mir-4522, hsa-mir-4530,
hsa-mir-4531, hsa-mir-4537, hsa-mir-4538, hsa-mir-4539, hsa-mir-4540, hsa-mir-4632, hsa-mir-4635, hsa-mir-4638, hsa-mir-4640, hsa-mir-4642, hsa-mir-4645, hsa-mir-4646, hsa-mir-4647, hsa-mir-4648, hsa-mir-4655, hsa-mir-4656, hsa-mir-4659b, hsa-mir-4660, hsa-mir-4661, hsa-mir-4663, hsa-mir-4664, hsa-mir-4665, hsa-mir-4669, hsa-mir-4671, hsa-mir-4672,
hsa-mir-4673, hsa-mir-4674, hsa-mir-4676, hsa-mir-4678, hsa-mir-4687, hsa-mir-4689, hsa-mir-4692, hsa-mir-4695, hsa-mir-4700, hsa-mir-4704, hsa-mir-4708, hsa-mir-4710, hsa-mir-4716, hsa-mir-4724, hsa-mir-4726, hsa-mir-4731, hsa-mir-4733, hsa-mir-4734, hsa-mir-4736, hsa-mir-4737, hsa-mir-4740, hsa-mir-4746, hsa-mir-4747, hsa-mir-4749, hsa-mir-4752,
hsa-mir-4754, hsa-mir-4756, hsa-mir-4757, hsa-mir-4758, hsa-mir-4761, hsa-mir-4763, hsa-mir-4765, hsa-mir-4767, hsa-mir-4775, hsa-mir-4785, hsa-mir-4793, hsa-mir-4794, hsa-mir-4796, hsa-mir-4800, hsa-mir-4803, hsa-mir-483, hsa-mir-484, hsa-mir-486-1, hsa-mir-486-2, hsa-mir-492, hsa-mir-497, hsa-mir-499b, hsa-mir-5002, hsa-mir-5010, hsa-mir-5047,
hsa-mir-5087, hsa-mir-5089, hsa-mir-5093, hsa-mir-5100, hsa-mir-511, hsa-mir-513b, hsa-mir-513c, hsa-mir-516b-1, hsa-mir-517c, hsa-mir-5188, hsa-mir-518a-2, hsa-mir-518d, hsa-mir-5191, hsa-mir-5192, hsa-mir-5194, hsa-mir-5195, hsa-mir-5196, hsa-mir-519a-1, hsa-mir-520h, hsa-mir-521-1, hsa-mir-522, hsa-mir-542, hsa-mir-548ad, hsa-mir-548ag-2, hsa-mir-548am,
hsa-mir-548ao, hsa-mir-548at, hsa-mir-548au, hsa-mir-548ax, hsa-mir-548b, hsa-mir-548c, hsa-mir-548d-2, hsa-mir-548e, hsa-mir-548f-1, hsa-mir-548f-3, hsa-mir-548h-2, hsa-mir-548j, hsa-mir-548k, hsa-mir-548o, hsa-mir-551a, hsa-mir-551b, hsa-mir-5571, hsa-mir-5572, hsa-mir-5580, hsa-mir-5584, hsa-mir-5585, hsa-mir-5590, hsa-mir-563, hsa-mir-568, hsa-mir-5680,
hsa-mir-5683, hsa-mir-5684, hsa-mir-5687, hsa-mir-569, hsa-mir-5692c-2, hsa-mir-5693, hsa-mir-5694, hsa-mir-5698, hsa-mir-5703, hsa-mir-5708, hsa-mir-575, hsa-mir-577, hsa-mir-5787, hsa-mir-586, hsa-mir-589, hsa-mir-591, hsa-mir-592, hsa-mir-602, hsa-mir-604, hsa-mir-6069, hsa-mir-607, hsa-mir-6073, hsa-mir-6077, hsa-mir-6079, hsa-mir-608,
hsa-mir-6080, hsa-mir-6081, hsa-mir-6083, hsa-mir-6084, hsa-mir-6089-1, hsa-mir-612, hsa-mir-6129, hsa-mir-6132, hsa-mir-615, hsa-mir-616, hsa-mir-624, hsa-mir-629, hsa-mir-632, hsa-mir-636, hsa-mir-639, hsa-mir-642a, hsa-mir-647, hsa-mir-649, hsa-mir-6499, hsa-mir-650, hsa-mir-6505, hsa-mir-6510, hsa-mir-6511a-2, hsa-mir-6514, hsa-mir-6529,
hsa-mir-658, hsa-mir-661, hsa-mir-663a, hsa-mir-670, hsa-mir-671, hsa-mir-6716, hsa-mir-6717, hsa-mir-6721, hsa-mir-6724-2, hsa-mir-6724-4, hsa-mir-6728, hsa-mir-6730, hsa-mir-6735, hsa-mir-6736, hsa-mir-6737, hsa-mir-6738, hsa-mir-6740, hsa-mir-6745, hsa-mir-6749, hsa-mir-6750, hsa-mir-6753, hsa-mir-6754, hsa-mir-6757, hsa-mir-6760, hsa-mir-6761,
hsa-mir-6763, hsa-mir-6764, hsa-mir-6770-2, hsa-mir-6772, hsa-mir-6773, hsa-mir-6774, hsa-mir-6776, hsa-mir-6777, hsa-mir-6782, hsa-mir-6784, hsa-mir-6787, hsa-mir-6788, hsa-mir-6789, hsa-mir-6791, hsa-mir-6794, hsa-mir-6796, hsa-mir-6798, hsa-mir-6799, hsa-mir-6800, hsa-mir-6805, hsa-mir-6808, hsa-mir-6809, hsa-mir-6813, hsa-mir-6815, hsa-mir-6817,
hsa-mir-6821, hsa-mir-6822, hsa-mir-6841, hsa-mir-6842, hsa-mir-6843, hsa-mir-6846, hsa-mir-6850, hsa-mir-6855, hsa-mir-6858, hsa-mir-6859-2, hsa-mir-6861, hsa-mir-6862-2, hsa-mir-6874, hsa-mir-6876, hsa-mir-6894, hsa-mir-6895, hsa-mir-7-1, hsa-mir-7109, hsa-mir-711, hsa-mir-7110, hsa-mir-7112, hsa-mir-7151, hsa-mir-7152, hsa-mir-7153, hsa-mir-7154,
hsa-mir-7155, hsa-mir-7159, hsa-mir-7160, hsa-mir-7161, hsa-mir-760, hsa-mir-766, hsa-mir-7702, hsa-mir-7845, hsa-mir-7846, hsa-mir-7848, hsa-mir-7850, hsa-mir-7852, hsa-mir-7853, hsa-mir-7973-1, hsa-mir-7973-2, hsa-mir-7974, hsa-mir-8054, hsa-mir-8055, hsa-mir-8056, hsa-mir-8057, hsa-mir-8060, hsa-mir-8066, hsa-mir-8082, hsa-mir-8083, hsa-mir-8088,
hsa-mir-8089, hsa-mir-8485, hsa-mir-873, hsa-mir-874, hsa-mir-876, hsa-mir-9-2, hsa-mir-920, hsa-mir-921, hsa-mir-93, hsa-mir-935, hsa-mir-937, hsa-mir-938, hsa-mir-95, hsa-mir-9851, hsa-mir-9898, hsa-mir-9899, hsa-mir-9903, hsa-mir-9986, hsa-mir-99a, hsa-mir-99b

Level 2: binding at a promoter supported by high-throughput data (440):
hsa-mir-6125, hsa-mir-4317, hsa-mir-6838, hsa-mir-4668, hsa-mir-15a, hsa-mir-5003, hsa-mir-941-3, hsa-mir-1238, hsa-mir-4999, hsa-mir-1294, hsa-mir-6793, hsa-mir-6831, hsa-mir-30b, hsa-mir-3610, hsa-mir-1266, hsa-mir-4797, hsa-mir-940, hsa-mir-187, hsa-mir-5699, hsa-mir-191, hsa-mir-3620, hsa-mir-6840, hsa-mir-5090, hsa-mir-4690, hsa-mir-548p,
hsa-mir-4526, hsa-mir-1539, hsa-mir-1273d, hsa-mir-449b, hsa-mir-4723, hsa-mir-593, hsa-mir-6780b, hsa-mir-6849, hsa-mir-571, hsa-mir-640, hsa-mir-1248, hsa-mir-4515, hsa-mir-765, hsa-mir-6881, hsa-mir-4518, hsa-mir-623, hsa-mir-425, hsa-mir-5586, hsa-mir-1273a, hsa-mir-7847, hsa-mir-6802, hsa-mir-3909, hsa-mir-4315-2, hsa-mir-6829, hsa-mir-4653,
hsa-mir-6885, hsa-mir-6847, hsa-mir-4637, hsa-let-7f-2, hsa-mir-6823, hsa-mir-885, hsa-mir-4458, hsa-mir-941-2, hsa-mir-4659a, hsa-mir-8085, hsa-mir-4644, hsa-mir-4320, hsa-mir-4742, hsa-mir-4774, hsa-mir-578, hsa-mir-183, hsa-mir-3135a, hsa-mir-101-2, hsa-mir-579, hsa-mir-6882, hsa-mir-378e, hsa-mir-1237, hsa-mir-3691, hsa-mir-3614, hsa-mir-5690,
hsa-mir-5697, hsa-mir-4651, hsa-mir-3170, hsa-mir-4784, hsa-mir-1199, hsa-mir-548ac, hsa-mir-609, hsa-mir-617, hsa-mir-6516, hsa-mir-4741, hsa-mir-4727, hsa-mir-648, hsa-mir-3150b, hsa-mir-449c, hsa-mir-6785, hsa-mir-3142, hsa-mir-7706, hsa-mir-635, hsa-mir-2278, hsa-mir-4769, hsa-mir-3176, hsa-mir-135b, hsa-mir-620, hsa-mir-548a-3, hsa-mir-324,
hsa-mir-4685, hsa-mir-16-1, hsa-mir-924, hsa-mir-4706, hsa-mir-29c, hsa-mir-3929, hsa-mir-6810, hsa-mir-155, hsa-mir-3163, hsa-mir-6875, hsa-mir-556, hsa-mir-564, hsa-mir-185, hsa-mir-4755, hsa-mir-939, hsa-mir-6848, hsa-mir-3127, hsa-mir-3153, hsa-mir-3650, hsa-mir-6771, hsa-mir-5695, hsa-mir-6853, hsa-mir-548d-1, hsa-mir-7976, hsa-mir-7150,
hsa-mir-4504, hsa-mir-3155a, hsa-mir-4722, hsa-mir-3202-1, hsa-mir-559, hsa-mir-6780a, hsa-mir-583, hsa-mir-4259, hsa-mir-4285, hsa-mir-1289-1, hsa-mir-4633, hsa-mir-601, hsa-mir-936, hsa-mir-6886, hsa-mir-3128, hsa-mir-33a, hsa-mir-29b-2, hsa-mir-544b, hsa-mir-3140, hsa-mir-4748, hsa-mir-548aa-2, hsa-mir-4480, hsa-mir-4326, hsa-mir-6770-1, hsa-mir-6859-1,
hsa-mir-619, hsa-mir-2276, hsa-mir-3173, hsa-mir-4448, hsa-mir-146a, hsa-mir-3137, hsa-mir-1231, hsa-mir-584, hsa-mir-6839, hsa-mir-6888, hsa-mir-6124, hsa-mir-877, hsa-mir-1224, hsa-mir-31, hsa-mir-3941, hsa-mir-6070, hsa-mir-6871, hsa-mir-550a-2, hsa-mir-6856, hsa-mir-630, hsa-mir-941-1, hsa-mir-6726, hsa-mir-6786, hsa-mir-4297, hsa-mir-1180,
hsa-mir-6806, hsa-mir-4315-1, hsa-mir-4745, hsa-mir-1322, hsa-mir-182, hsa-mir-887, hsa-mir-30d, hsa-mir-6866, hsa-mir-6739, hsa-mir-6877, hsa-mir-200a, hsa-mir-2110, hsa-mir-6880, hsa-mir-5000, hsa-mir-6870, hsa-mir-4802, hsa-mir-4743, hsa-mir-1281, hsa-mir-3192, hsa-mir-4453, hsa-let-7g, hsa-mir-558, hsa-mir-6769a, hsa-mir-625, hsa-mir-345,
hsa-mir-339, hsa-mir-3115, hsa-mir-1910, hsa-mir-2277, hsa-mir-1226, hsa-mir-7705, hsa-mir-3922, hsa-mir-922, hsa-mir-6508, hsa-mir-4467, hsa-mir-429, hsa-mir-6769b, hsa-mir-4274, hsa-mir-6734, hsa-mir-1278, hsa-mir-6827, hsa-mir-941-4, hsa-mir-4738, hsa-mir-1976, hsa-mir-6801, hsa-mir-3657, hsa-mir-3679, hsa-mir-6744, hsa-mir-548v, hsa-mir-676,
hsa-mir-6500, hsa-mir-5001, hsa-mir-554, hsa-mir-6889, hsa-mir-4667, hsa-mir-1273h, hsa-mir-3680-1, hsa-mir-6513, hsa-mir-4446, hsa-mir-4421, hsa-mir-1204, hsa-mir-6836, hsa-mir-4677, hsa-mir-6824, hsa-mir-204, hsa-mir-4795, hsa-mir-6893, hsa-mir-6854, hsa-mir-4688, hsa-mir-6732, hsa-mir-4306, hsa-mir-8077, hsa-mir-4422, hsa-mir-26a-2, hsa-mir-3116-1,
hsa-mir-7114, hsa-mir-4782, hsa-mir-1255b-2, hsa-mir-320a, hsa-mir-301a, hsa-mir-548n, hsa-mir-5583-2, hsa-mir-675, hsa-mir-5706, hsa-mir-3662, hsa-mir-5190, hsa-mir-455, hsa-mir-1303, hsa-mir-4452, hsa-mir-92b, hsa-mir-4434, hsa-mir-6515, hsa-mir-6504, hsa-mir-6783, hsa-mir-6844, hsa-mir-365b, hsa-mir-6826, hsa-mir-6741, hsa-mir-449a, hsa-mir-28,
hsa-mir-548aw, hsa-mir-200b, hsa-mir-6859-3, hsa-mir-611, hsa-mir-4470, hsa-mir-3935, hsa-mir-6511b-2, hsa-mir-6501, hsa-mir-4641, hsa-mir-628, hsa-mir-6722, hsa-mir-3654, hsa-mir-4781, hsa-mir-1909, hsa-mir-6759, hsa-mir-6133, hsa-mir-4786, hsa-mir-3613, hsa-mir-340, hsa-mir-548u, hsa-mir-1287, hsa-mir-7855, hsa-mir-6814, hsa-mir-6830, hsa-mir-7703,
hsa-mir-1254-1, hsa-mir-4449, hsa-mir-6825, hsa-mir-6835, hsa-mir-6511a-1, hsa-mir-3677, hsa-mir-6746, hsa-mir-7854, hsa-mir-4709, hsa-mir-4482, hsa-mir-151a, hsa-mir-6868, hsa-mir-5682, hsa-mir-6852, hsa-mir-1343, hsa-mir-7162, hsa-mir-933, hsa-mir-548o-2, hsa-mir-6770-3, hsa-mir-6883, hsa-mir-4798, hsa-mir-6872, hsa-mir-562, hsa-mir-603, hsa-mir-4751,
hsa-mir-6804, hsa-mir-5582, hsa-mir-320b-2, hsa-mir-4258, hsa-mir-3122, hsa-mir-3121, hsa-mir-6807, hsa-mir-762, hsa-mir-4281, hsa-mir-580, hsa-mir-141, hsa-mir-210, hsa-mir-6719, hsa-mir-3688-2, hsa-mir-1200, hsa-mir-6731, hsa-mir-4657, hsa-mir-8072, hsa-mir-4721, hsa-mir-659, hsa-mir-205, hsa-mir-6865, hsa-mir-4506, hsa-mir-3120, hsa-mir-761,
hsa-mir-5088, hsa-mir-6756, hsa-mir-1273c, hsa-mir-454, hsa-mir-1302-4, hsa-mir-3653, hsa-mir-641, hsa-mir-6892, hsa-mir-6864, hsa-mir-4744, hsa-mir-1825, hsa-mir-4525, hsa-mir-98, hsa-mir-621, hsa-mir-7107, hsa-mir-1268b, hsa-mir-4457, hsa-mir-1908, hsa-mir-8075, hsa-mir-4485, hsa-let-7i, hsa-mir-2116, hsa-mir-590, hsa-mir-3651, hsa-mir-4779,
hsa-mir-6845, hsa-mir-6762, hsa-mir-5091, hsa-mir-4523, hsa-mir-193a, hsa-mir-3198-2, hsa-mir-4436b-1, hsa-mir-1181, hsa-mir-6816, hsa-mir-4498, hsa-mir-4438, hsa-mir-4654, hsa-mir-199a-2, hsa-mir-6502, hsa-mir-32, hsa-mir-4517, hsa-mir-6767, hsa-mir-4639, hsa-mir-3939, hsa-mir-4296, hsa-mir-6878, hsa-mir-4799, hsa-mir-1178, hsa-mir-103a-2, hsa-mir-8086,
hsa-mir-618, hsa-mir-638, hsa-mir-6511b-1, hsa-mir-576, hsa-mir-626, hsa-mir-3150a, hsa-mir-3656, hsa-mir-664a, hsa-mir-941-5, hsa-mir-3189, hsa-mir-548al, hsa-mir-3162, hsa-mir-769, hsa-mir-3917, hsa-mir-6803, hsa-mir-5587, hsa-mir-96, hsa-mir-6766, hsa-mir-200c, hsa-mir-3199-2, hsa-mir-1257, hsa-mir-6833, hsa-mir-142, hsa-mir-4725, hsa-mir-6857,
hsa-mir-6884, hsa-mir-1282, hsa-mir-4730, hsa-mir-548s, hsa-mir-548bb, hsa-mir-6790, hsa-mir-214, hsa-mir-614, hsa-mir-491, hsa-mir-553, hsa-mir-342, hsa-mir-3912, hsa-mir-4670, hsa-mir-3139, hsa-mir-103a-1
